CARBINOXAMINE
Homo sapiens, Probes & Drugs

Targets (13):
- ADRA2B (adrenoceptor alpha 2B): biochemical pActivity 4.72
- CACNA1C (calcium voltage-gated channel subunit alpha1 C): cellular pActivity 5.97
- CACNA1D (calcium voltage-gated channel subunit alpha1 D): cellular pActivity 5.97
- CACNA1S (calcium voltage-gated channel subunit alpha1 S): cellular pActivity 5.97
- CHRM2 (cholinergic receptor muscarinic 2): cellular pActivity 4.58
- HRH1 (histamine receptor H1): antagonist; biochemical pActivity 6.96; drug target
- HRH3 (histamine receptor H3): biochemical pActivity 5.46
- KCNH2 (potassium voltage-gated channel subfamily H member 2): biochemical pActivity 5.89
- LMNA (lamin A/C): biochemical pActivity 4.45
- POLB (DNA polymerase beta): biochemical pActivity 4.3
- SLC6A2 (solute carrier family 6 member 2): biochemical pActivity 4.62
- SLC6A3 (solute carrier family 6 member 3): biochemical pActivity 5.28
- SLC6A4 (solute carrier family 6 member 4): biochemical pActivity 5.52
